Set: Coxsackievirus A8 VP2 protein
Species: Homo sapiens
Database: Enrichr library Virus-Host PPI P-HIPSTer 2020
Set type: human proteins that interact, or are predicted to interact, with a virus or viral protein
Resource: http://phipster.org/

Genes (32):
- NPM1 (nucleophosmin 1)
- MSN (moesin)
- B2M (beta-2-microglobulin)
- CD8A (CD8 subunit alpha)
- APP (amyloid beta precursor protein)
- PSMB1 (proteasome 20S subunit beta 1)
- SEZ6L (seizure related 6 homolog like)
- EP300 (EP300 lysine acetyltransferase)
- STAT3 (signal transducer and activator of transcription 3)
- VCAM1 (vascular cell adhesion molecule 1)
- STAT1 (signal transducer and activator of transcription 1)
- SELP (selectin P)
- YWHAG (tyrosine 3-monooxygenase/tryptophan 5-monooxygenase activation protein gamma)
- YWHAH (tyrosine 3-monooxygenase/tryptophan 5-monooxygenase activation protein eta)
- GRB2 (growth factor receptor bound protein 2)
- FLNA (filamin A)
- SRC (SRC proto-oncogene, non-receptor tyrosine kinase)
- CSNK2A1 (casein kinase 2 alpha 1)
- MASP2 (MBL associated serine protease 2)
- YWHAE (tyrosine 3-monooxygenase/tryptophan 5-monooxygenase activation protein epsilon)
- YWHAQ (tyrosine 3-monooxygenase/tryptophan 5-monooxygenase activation protein theta)
- TP53 (tumor protein p53)
- FN1 (fibronectin 1)
- ATM (ATM serine/threonine kinase)
- CSMD3 (CUB and Sushi multiple domains 3)
- SFN (stratifin)
- YWHAB (tyrosine 3-monooxygenase/tryptophan 5-monooxygenase activation protein beta)
- ELAVL1 (ELAV like RNA binding protein 1)
- MDM2 (MDM2 proto-oncogene)
- YWHAZ (tyrosine 3-monooxygenase/tryptophan 5-monooxygenase activation protein zeta)
- SUSD4 (sushi domain containing 4)
- CD55 (CD55 molecule (Cromer blood group))
